Compound: Epirubicin hydrochloride
Species: Homo sapiens
Database: DSigDB
Evidence: approved drug, PubChem bioassay activity

Targets (37):
- POLI (DNA polymerase iota): Potency 39.8107 uM
- TNFRSF10B (TNF receptor superfamily member 10b)
- MDM2 (MDM2 proto-oncogene)
- MAP4K2 (mitogen-activated protein kinase kinase kinase kinase 2)
- NFE2L2 (NFE2 like bZIP transcription factor 2): Potency 3.2643 uM
- SENP8 (SUMO peptidase family member, NEDD8 specific)
- TNNT2 (troponin T2, cardiac type)
- CFTR (CF transmembrane conductance regulator)
- PAFAH2 (platelet activating factor acetylhydrolase 2)
- CRHR2 (corticotropin releasing hormone receptor 2)
- NR5A2 (nuclear receptor subfamily 5 group A member 2)
- MCL1 (MCL1 apoptosis regulator, BCL2 family member)
- GSTO1 (glutathione S-transferase omega 1)
- IDH1 (isocitrate dehydrogenase (NADP(+)) 1): Potency 0.2593 uM
- HCRTR1 (hypocretin receptor 1)
- SMAD3 (SMAD family member 3): Potency 3.1623 uM
- WRN (WRN RecQ like helicase): Potency 56.2341 uM
- PPME1 (protein phosphatase methylesterase 1)
- SUMO1 (small ubiquitin like modifier 1)
- CRHBP (corticotropin releasing hormone binding protein)
- USP1 (ubiquitin specific peptidase 1): Potency 28.1838 uM
- APAF1 (apoptotic peptidase activating factor 1)
- TNNC1 (troponin C1, slow skeletal and cardiac type)
- OXTR (oxytocin receptor)
- BCL2L1 (BCL2 like 1)
- RAD51 (RAD51 recombinase): Mean IC50 1.399 uM
- MDM4 (MDM4 regulator of p53)
- PADI4 (peptidyl arginine deiminase 4)
- LYPLA1 (lysophospholipase 1)
- PAFAH1B3 (platelet activating factor acetylhydrolase 1b catalytic subunit 3)
- CACNA1H (calcium voltage-gated channel subunit alpha1 H)
- PAFAH1B2 (platelet activating factor acetylhydrolase 1b catalytic subunit 2)
- TNNI3 (troponin I3, cardiac type)
- PLA2G7 (phospholipase A2 group VII)
- TDP1 (tyrosyl-DNA phosphodiesterase 1): Potency 0.1458 uM; Potency 0.1636 uM
- MITF (melanocyte inducing transcription factor)
- ATXN2 (ataxin 2): Potency 8.9125 uM
